Organism: Saccharomyces cerevisiae S288C
Source: Saccharomyces Genome Database phenotype annotations

Genes whose perturbation gives this phenotype (2):
- STT4 (1-phosphatidylinositol 4-kinase STT4): null, classical genetics, hypoosmotic shock, no change in levels of InsP6 compared to doubling in wt PMID:14625296
- PLC1 (phosphatidylinositol phospholipase C): null, classical genetics, hypoosmotic shock, no change in the levels of InsP6 compared to a doubling in wt PMID:14625296

Phenotype: chemical compound accumulation: abnormal (myo-inositol hexakisphosphate)
Parent terms: is a chemical compound accumulation: abnormal
